Organism: Xenopus tropicalis
Source: Gene Ontology annotations
Aspect: biological process
Evidence codes: IBA biological aspect of ancestor; IEA electronic annotation; ISS sequence or structural similarity

Genes annotated directly (3):
- mapre1 (microtubule associated protein RP/EB family member 1): acts upstream of or within, ISS
- pafah1b1 (platelet activating factor acetylhydrolase 1b regulatory subunit 1): acts upstream of or within, IEA
- spdl1 (spindle apparatus coiled-coil protein 1): acts upstream of or within, ISS

Genes annotated directly: involved in, IBA (9):
- dctn1 (dynactin subunit 1)
- gpsm2 (G-protein signaling modulator 2)
- gpsm1 (G-protein signaling modulator 1)
- ndel1 (nudE neurodevelopment protein 1 like 1)
- nde1 (nudE neurodevelopment protein 1)
- ankfn1l (ankyrin repeat and fibronectin type III domain containing 1 like)
- ankfn1 (ankyrin repeat and fibronectin type III domain containing 1)
- numa1 (nuclear mitotic apparatus protein 1)
- cdk5rap2 (CDK5 regulatory subunit associated protein 2)

GO term: establishment of mitotic spindle orientation
A cell cycle process that sets the alignment of mitotic spindle relative to other cellular structures.
Identifier: GO:0000132
Synonyms: establishment of spindle orientation involved in mitotic cell cycle; mitotic spindle orientation; orienting of mitotic spindle
Parent terms: is a establishment of mitotic spindle localization; is a establishment of spindle orientation
